Disease: spinocerebellar ataxia 50
Species: Homo sapiens
Database: GenCC gene-disease validity submissions
Identifier: MONDO:0859334

Genes (1):
- NPTX1 (neuronal pentraxin 1): moderate (autosomal dominant, Ambry Genetics); strong (autosomal dominant, Labcorp Genetics (formerly Invitae)) PMID:34788392 PMID:35285082
